Organism: Homo sapiens
Source: DGIdb

Targets (22):
- AURKA (aurora kinase A): DTC
- AURKB (aurora kinase B): inhibitor; DTC, GuideToPharmacology, TTD
- BLK (BLK proto-oncogene, Src family tyrosine kinase): DTC
- BTK (Bruton tyrosine kinase): DTC
- CHEK2 (checkpoint kinase 2): DTC
- CSNK1D (casein kinase 1 delta): DTC
- EGFR (epidermal growth factor receptor): DTC
- ERBB4 (erb-b2 receptor tyrosine kinase 4): DTC
- FLT1 (fms related receptor tyrosine kinase 1): DTC
- FLT3 (fms related receptor tyrosine kinase 3): DTC
- FLT4 (fms related receptor tyrosine kinase 4): DTC
- KDR (kinase insert domain receptor): DTC
- LCK (LCK proto-oncogene, Src family tyrosine kinase): DTC
- LYN (LYN proto-oncogene, Src family tyrosine kinase): DTC
- MAP4K2 (mitogen-activated protein kinase kinase kinase kinase 2): DTC
- MAP4K4 (mitogen-activated protein kinase kinase kinase kinase 4): DTC
- MAP4K5 (mitogen-activated protein kinase kinase kinase kinase 5): DTC
- MST1R (macrophage stimulating 1 receptor): DTC
- PAK1 (p21 (RAC1) activated kinase 1): DTC
- PDGFRA (platelet derived growth factor receptor alpha): DTC
- PDGFRB (platelet derived growth factor receptor beta): DTC
- RET (ret proto-oncogene): DTC

Compound: BARASERTIB-HQPA
